protein serine/threonine kinase activity
Sus scrofa, Gene Ontology annotations

Catalysis of the reactions: ATP + protein serine = ADP + protein serine phosphate, and ATP + protein threonine = ADP + protein threonine phosphate.

Identifier: GO:0004674
Parent terms: is a protein kinase activity
Child terms with annotated genes: transmembrane receptor protein serine/threonine kinase activity (17); 3-phosphoinositide-dependent protein kinase activity (1); DNA-dependent protein kinase activity (2); AMP-activated protein kinase activity (3); calcium/calmodulin-dependent protein kinase activity (18); myosin light chain kinase activity (3); cyclic nucleotide-dependent protein kinase activity (6); cyclin-dependent protein serine/threonine kinase activity (30); eukaryotic translation initiation factor 2alpha kinase activity (3); diacylglycerol-dependent serine/threonine kinase activity (16); G protein-coupled receptor kinase activity (7); MAP kinase activity (14); MAP kinase kinase kinase activity (23); ribosomal protein S6 kinase activity (2); pyruvate dehydrogenase (acetyl-transferring) kinase activity (5); MAP kinase kinase kinase kinase activity (4); RNA polymerase II CTD heptapeptide repeat kinase activity (10); IkappaB kinase activity (3); calcium-dependent protein serine/threonine kinase activity (6); GTP-dependent protein kinase activity (1); histone H3S10 kinase activity (2); histone H3T11 kinase activity (1); histone H3T6 kinase activity (1); histone H2AXS139 kinase activity (3); histone H3S28 kinase activity (2); histone H2AS1 kinase activity (1); [hydroxymethylglutaryl-CoA reductase (NADPH)] kinase activity (2); [3-methyl-2-oxobutanoate dehydrogenase (acetyl-transferring)] kinase activity (1); tau-protein kinase activity (11); histone H3T3 kinase activity (1); Rho-dependent protein serine/threonine kinase activity (1); histone H1-4S35 kinase activity (1); histone H2BS36 kinase activity (2); histone H2AT120 kinase activity (1)
Aspect: molecular function
Evidence codes: IBA biological aspect of ancestor; IEA electronic annotation; ISS sequence or structural similarity

Genes annotated directly (7):
- ATM (ATM serine/threonine kinase): enables, IEA; IBA; ISS
- MAPKAP1 (MAPK associated protein 1): contributes to, IEA
- MLST8 (MTOR associated protein, LST8 homolog): contributes to, IEA
- NEK6 (NIMA related kinase 6): enables, ISS; IBA; IEA
- PRKAA1 (protein kinase AMP-activated catalytic subunit alpha 1): enables, IEA; IBA; ISS
- RPTOR (regulatory associated protein of MTOR complex 1): contributes to, IEA
- WNK1 (WNK lysine deficient protein kinase 1): enables, IEA; IBA; ISS

Genes annotated directly: enables, IEA; IBA (160):
A0A8W4FLF1, AKT2, AKT3, ALPK1, ATR, BMP2K, BRSK1, CAMKK1, CAMKK2, CDC42BPA, CDC42BPG, CDC7, CDK10, CDK20, CDKL1, CDKL2, CDKL3, CHEK2, CHUK, CILK1, CLK2, CLK3, CLNS1A, CSNK1D, CSNK1E,
CSNK1G1, CSNK1G2, CSNK1G3, CSNK2A1, DAPK3, DCLK1, DCLK3, DMPK, DYRK1B, DYRK2, DYRK3, DYRK4, ERN2, GSK3A, HIPK1, HIPK2, HIPK3, HIPK4, HUNK, IKBKB, LATS1, LATS2, LIMK1, LIMK2, LOC100513119,
LOC100621492, MAK, MAP3K1, MAP3K12, MAP4K4, MAPK1, MAPK12, MAPK3, MAPK6, MARK1, MAST1, MAST2, MAST3, MAST4, MELK, MINK1, MOK, MTOR, MYO3B, NEK10, NEK11, NEK7, NEK8, NEK9, NIM1K,
NLK, NUAK1, NUAK2, PAK2, PAK6, PASK, PBK, PDPK1, PHKG1, PIK3R4, PIM1, PIM2, PIM3, PINK1, PKN2, PKN3, PLK1, PLK3, PRKCA, PRKCD, PRKCE, PRKCG, PRKCH, PRKCI, PRKCQ,
PRKCZ, PRKD1, PRKD2, PRKD3, PRKDC, PRP4K, RIOK1, RIOK3, RPS6KA4, RPS6KA5, RPS6KB1, RPS6KB2, SBK1, SBK2, SGK1, SGK2, SGK3, SIK1, SMG1, SNRK, SRPK1, SRPK3, STK11, STK16, STK17A,
STK17B, STK24, STK25, STK26, STK3, STK32A, STK32B, STK32C, STK33, STK38, STK38L, STK4, TAOK1, TAOK2, TAOK3, TBK1, TLK1, TLK2, TNIK, TNNI3K, TP53RK, TSSK2, TSSK3, TSSK4, TSSK6,
TTBK1, UHMK1, ULK1, ULK2, ULK3, VRK1, VRK2, WNK2, WNK3, WNK4

Genes annotated directly: enables, IEA (199):
A0A286ZNZ8, A0A287AFW9, A0A287ANG8, A0A287B5K4, A0A287B798, A0A287BPL9, ABL1, ACVR1, ACVR1B, ACVR1C, ACVR2A, ACVR2B, ACVRL1, AKT1, ALPK2, ALPK3, ARAF, AURKA, AURKC, BCR, BLTP2, BMPR1A, BMPR1B, BRAF, BRD2,
BRSK2, BUB1, BUB1B, CAMK1, CAMK1D, CAMK1G, CAMK2A, CAMK2B, CAMK2D, CAMK2G, CAMK4, CASK, CDC42BPB, CDK1, CDK11, CDK12, CDK13, CDK14, CDK15, CDK16, CDK17, CDK18, CDK19, CDK2, CDK3,
CDK5, CDK6, CDK7, CDK8, CDK9, CDKL4, CDKL5, CHEK1, CIITA, CIT, CLK1, CLK4, CSNK2A2, DAPK1, DAPK2, DCAF1, DCLK2, DIPK1C, DSTYK, DYRK1A, EEF2K, EIF2AK1, EIF2AK2, EIF2AK3, EIF2AK4,
ERN1, FASTK, GAK, GRK1, GRK2, GRK3, GRK4, GRK5, GRK6, GRK7, GSK3B, HASPIN, IRAK1, IRAK4, KSR1, KSR2, LMTK1, LMTK2, LMTK3, LOC106504268, LRRK1, LRRK2, MAP2K1, MAP2K2, MAP2K3,
MAP2K4, MAP2K5, MAP2K6, MAP2K7, MAP3K10, MAP3K11, MAP3K13, MAP3K14, MAP3K15, MAP3K19, MAP3K20, MAP3K21, MAP3K4, MAP3K6, MAP3K7, MAP3K8, MAP3K9, MAP4K1, MAP4K2, MAP4K3, MAP4K5, MAPK10, MAPK4, MAPK7, MAPK8,
MAPK9, MAPKAPK2, MAPKAPK3, MAPKAPK5, MARK2, MARK3, MARK4, MKNK1, MKNK2, MYLK, MYLK2, MYLK3, MYLK4, NEK1, NEK2, NEK3, NEK4, NEK5, NME7, OBSCN, PAK3, PAK4, PAK5, PDIK1L, PDK3,
PGK1, PHKG2, PIK3CA, PIK3CB, PIK3CG, PIKFYVE, PKMYT1, PKN1, PLK2, PLK4, PLK5, PNCK, PRKACB, PRKCB, PRKG1, PRKG2, PSKH1, RAF1, RIPK1, RIPK2, RIPK3, RIPK4, ROCK1, ROCK2, RPS6KA1,
RPS6KA2, RPS6KA3, RPS6KA6, SIK2, SIK3, SLK, SRPK2, STK10, STK35, STK36, STK39, STK40, SYK, TGFBR1, TGFBR2, TNK1, TNK2, TRIO, TRPM6, TRPM7, TSSK1, TTK, WEE1, WEE2

Genes annotated directly: enables, IBA (12):
- FJX1 (four-jointed box kinase 1)
- HTATIP2 (HIV-1 Tat interactive protein 2)
- LOC110258060 (cyclin-dependent kinase 20)
- MAP3K2 (mitogen-activated protein kinase kinase kinase 2)
- MAP3K3 (mitogen-activated protein kinase kinase kinase 3)
- MAPK11 (mitogen-activated protein kinase 11)
- MAPK15 (mitogen-activated protein kinase 15)
- NRBP2 (nuclear receptor binding protein 2)
- STKLD1 (serine/threonine kinase like domain containing 1)
- TESK1 (testis associated actin remodelling kinase 1)
- TESK2 (testis associated actin remodelling kinase 2)
- VRK3 (VRK serine/threonine kinase 3)

Genes annotated directly: enables, IBA; IEA (4):
- FAM20C (FAM20C golgi associated secretory pathway kinase)
- IKBKE (inhibitor of nuclear factor kappa B kinase subunit epsilon)
- MAPK13 (mitogen-activated protein kinase 13)
- MAPK14 (mitogen-activated protein kinase 14)

Genes annotated directly: enables, IEA; ISS (4):
MOS CSNK1A1 AURKB PRKACA

Genes annotated directly: enables, IEA; ISS; IBA (4):
AAK1, MASTL, OXSR1, PRKAA2

Shown not to apply (1):
- MLKL (mixed lineage kinase domain like pseudokinase): enables, IBA

Further genes annotated to more specific terms (19):
- AMHR2 (anti-Mullerian hormone receptor type 2)
- BCKDK (branched chain keto acid dehydrogenase kinase)
- BMPR2 (bone morphogenetic protein receptor type 2)
- BRD4 (bromodomain containing 4)
- CAMKV (CaM kinase like vesicle associated)
- CCND3 (cyclin D3)
- CCNK (cyclin K)
- CDK4 (cyclin dependent kinase 4)
- DGKQ (diacylglycerol kinase theta)
- HJV (hemojuvelin BMP co-receptor)
- LOC110261493
- MAP3K5 (mitogen-activated protein kinase kinase kinase 5)
- PDK1 (pyruvate dehydrogenase kinase 1)
- PDK2 (pyruvate dehydrogenase kinase 2)
- PDK4 (pyruvate dehydrogenase kinase 4)
- PRKAB2 (protein kinase AMP-activated non-catalytic subunit beta 2)
- SPACA4 (sperm acrosome associated 4)
- TGFBR3 (transforming growth factor beta receptor 3)
- TGFBR3L (transforming growth factor beta receptor 3 like)
